TG(20:1(11Z)/20:4(8Z,11Z,14Z,17Z)/22:5(7Z,10Z,13Z,16Z,19Z))
Homo sapiens, Harmonizome dataset HMDB Metabolites of Enzymes

Link: http://www.hmdb.ca/metabolites/HMDB50791
Set type: metabolite
Association: protein-metabolite associations by manual literature curation
Measurement: association by literature curation

Genes (34):
PNLIP, APOA1, PNLIPRP1, LIPA, APOA4, MOGAT1, PLB1, P4HB, APOB, LIPF, DGAT2, CPT2, LIPC, CPT1A, CES1, CPT1B, MGLL, CD36, MOGAT2, CEL, DGAT1, LIPG, APOA5, PNPLA3, CETP,
PNPLA4, MOGAT3, MTTP, PNLIPRP2, LPL, APOC3, SLC27A1, LIPE, APOE
